Interleukin 15 receptor alpha (IL15RA)
Therapeutic Target Database, clinical trial target

Gene: IL15RA
Synonyms: sIL15Ralpha; sIL15RA; sIL15 receptor subunit alpha; Soluble interleukin15 receptor subunit alpha; Interleukin-15 receptor subunit alpha; IL15Ralpha; IL15 receptor subunit alpha; IL-15RA; IL-15R-alpha; IL-15 receptor subunit alpha; CD215
Class: Cytokine receptor
Function: Can signal both in cis and trans where IL15R from one subset of cells presents IL15 to neighboring IL2RG-expressing cells. In neutrophils, binds and activates kinase SYK in response to IL15 stimulation. In neutrophils, required for IL15-induced phagocytosis in a SYK-dependent manner. Expression of different isoforms may alter or interfere with signal transduction. High-affinity receptor for interleukin-15.

Drugs by highest clinical status
Phase 2: ALT-803 (agonist)
Phase 1/2: NKTR-255
